# Charcot-Marie-Tooth disease dominant intermediate A

Organism: Rattus norvegicus
Source: Rat Genome Database disease ontology annotations
Evidence codes: ISO sequence orthology

A Charcot-Marie-Tooth disease intermediate type that has material basis in variation in the region 10q24.1-q25.1.

Genes annotated directly (1):
- Gbf1 (golgi brefeldin A resistant guanine nucleotide exchange factor 1): ISO from CTD; ISO from OMIM; ISO from ClinVar PMID:25741868

Identifier: DOID:0110202
Synonyms: autosomal dominant intermediate Charcot-Marie-Tooth disease type A; axonal Charcot-Marie-Tooth disease, type 2GG; Charcot-Marie-Tooth neuropathy, dominant intermediate A; Charcot-Marie-Tooth neuropathy, type 2GG; CMT2GG; CMTDIA
Parent terms: is a Charcot-Marie-Tooth disease intermediate type; is a autosomal dominant disease
